# ZNF304 (zinc finger protein 304)

Organism: Homo sapiens
Source: ChEA3 tissue library, pancreas
Content: genes co-expressed with the factor in samples of this tissue

Co-expressed genes (300):
MSANTD4, FAM169A, GCC1, EXOC8, ZBTB6, TRIM23, EAF1, RLIM, HSPA13, ZNF510, LIN7C, SLC71A1, HAPSTR1, ZSCAN12, ZNF263, GZF1, AZIN1, BAG5, TYW2, SDE2, SOCS4, MATR3, PPP4R2, RANBP6, SERINC1,
ZNF24, UBE3A, CCNT1, NUP58, POLR2B, ZRANB1, TMEM170B, SMU1, FEM1B, ZZZ3, EIF4B, ZNF776, THAP9, ZNF658B, CAND1, SLC25A46, ITCH, PRKAR1A, HIPK3, PPP1CB, RAB3GAP1, GPRASP2, MIB1, MARCHF7, TNPO1,
MAP3K4, KLHL15, POLR2M, ZC3H12C, TRIM37, KLHL11, PRMT9, CAPN7, ATP6V1A, DYRK1A, NAA30, FBXO30, RBM27, SELENOI, COPB1, XPO4, SPAST, AP1AR, PALS2, SPOPL, USP38, ZNF627, WDR47, ZNF484, CDS2,
RGS22, TMED7, RC3H2, COG3, ARPP19, SUCO, RAB33B, DMXL1, DDX24, CANX, TMX2P1, ECPAS, XRCC6, PPP1R15B, TOMM70, ANKRD13C, TRPC1, OTUD3, PNPLA8, ZNF155, GXYLT1P3, IBTK, RAB30, DHX40, SP3,
TRUB1, SLC30A9, DDX6, ZDBF2, RAD23B, MIER3, RANBP2, DHX9, IPPK, TULP4, SNX13, LEMD3, PANK3, ZNF845, GPRASP1, BTBD3, FAM171B, LYSMD3, ZXDA, GTF3C4, DNAJB14, ZNF772, MFAP3, ZNF25, ZNF45,
TBK1, UBE2W, UFM1, PIKFYVE, C9orf72, FAM199X, PPP6R3, FAN1, RP11-1415C14.4, GDAP1, DNAJC27, PCDHAC1, ATF2, FBXL5, DNAJC3, ZNF17, TRAPPC8, CEBPG, UHMK1, SS18, BIRC6, EXOC2, PLEKHF2, SMAD4, CMTR2,
FBXO33, MED23, HNRNPC, SAR1A, HFM1, BLTP3B, FASTKD2, MTMR6, DOP1A, AFTPH, SCAF8, PJA2, AP4E1, IFT70A, KLHDC10, BTBD1, VIRMA, ABHD10, RRN3, FAM76B, RNF6, ZDHHC17, ASB7, GPBP1, ARMCX5,
ZNF658, KIAA0232, HSPA9, FUBP1, SRP54, ZFR, SOCS6, ZNF354C, HSF2, CDV3, THAP5, ZNF460, SMIM13, ZNF468, ZNF451, ZNF79, CSNK1A1, ZNF227, UBR3, ARFGEF2, FYTTD1, ZNF134, BZW1, SMCR8, CLTC,
ENPP4, FBXW11, CEP120, VPS54, ZBTB10, AMFR, RBM12, ZNF418, UBQLN1, ZNF550, ZUP1, ZNF256, CEBPZ, EML5, OBI1, ZNF654, ZNF543, GOLM2, SCRN1, CHUK, ZNF329, SCAMP1, R3HCC1L, SLC25A12, RRM2B,
CRKL, STXBP5L, ATMIN, TBCEL, VCPIP1, MAPK6, SF3B1, ZFP91, YTHDC2, SMAD5, MAP3K2, SLC39A9, FAM91A1, RBM39, PAFAH1B1, PAM, MAPRE1, DCLRE1A, BBS12, PTK2, TCEA1, IPMK, ASNSD1, SNX25, RMND5A,
TMEM167A, CASD1, KLHL12, PTPN11, IMPA1, ZIK1, GFPT1, PAFAH1B2, FOXN2, RGPD8, ZNF14, UBR1, CYP51A1, PARG, SOCS5, UNC119B, HOMER1, DHX15, SEC22C, EPC2, STAG1, CYLD, NUFIP2, FBXO38, SYT4,
ZBTB41, ZNF625-ZNF20, CEP97, TMED2, NECAP1, ZNF229, TBC1D23, ZNF132, ATAD1, ZNF81, FHIP2A, CSDE1, TVP23C-CDRT4, G3BP2, FAM20B, KBTBD8, GPRASP3, ZNF570, PLCL2, SAMTOR, RAB21, CDC42, SLC25A32, ZNF317, CRY1
